Cell type: Common lymphoid progenitor cell, Germ
Species: Homo sapiens
Database: CellMarker 2.0
Cell Ontology: CL:0000051
Tissue: Germ
Condition: normal

Marker genes (3):
- CD34 (CD34 molecule): company (PMID )
- CD38 (CD38 molecule): company (PMID )
- MME (membrane metalloendopeptidase): reported as CD10; company (PMID )
